CC2D2A
Homo sapiens, miEAA, NPInter mature

microRNAs (13):
hsa-miR-100-3p, hsa-miR-103a-2-5p, hsa-miR-132-3p, hsa-miR-139-3p, hsa-miR-181b-5p, hsa-miR-181d-5p, hsa-miR-187-3p, hsa-miR-205-3p, hsa-miR-210-3p, hsa-miR-3182, hsa-miR-421, hsa-miR-452-3p, hsa-miR-942-5p
